T cell mediated immunity
Homo sapiens, Gene Ontology annotations

Any process involved in the carrying out of an immune response by a T cell.

Identifier: GO:0002456
Synonyms: T lymphocyte mediated immunity; T-cell mediated immunity; T-lymphocyte mediated immunity
Parent terms: is a lymphocyte mediated immunity; is a adaptive immune response based on somatic recombination of immune receptors built from immunoglobulin superfamily domains
Child terms with annotated genes: type IV hypersensitivity (1); T cell mediated cytotoxicity (12); T cell mediated immune response to tumor cell (3); T cell antigen processing and presentation (1); peripheral T cell tolerance induction (1)
Aspect: biological process
Evidence codes: IBA biological aspect of ancestor; IEA electronic annotation; IMP mutant phenotype; ISS sequence or structural similarity; NAS non-traceable author statement

Genes annotated directly (9):
- MYO1G (myosin IG): involved in, ISS; IEA
- CD70 (CD70 molecule): involved in, IMP PMID:28011864
- BTN3A2 (butyrophilin subfamily 3 member A2): involved in, IMP PMID:22767497
- BTN3A3 (butyrophilin subfamily 3 member A3): involved in, IMP PMID:22767497
- NFKBIZ (NFKB inhibitor zeta): involved in, IEA
- JAG1 (jagged canonical Notch ligand 1): involved in, IMP PMID:23086448
- SCART1 (scavenger receptor family member expressed on T cells 1): involved in, NAS PMID:22795646
- CD46 (CD46 molecule): involved in, IMP PMID:23086448; IBA
- GNL1 (G protein nucleolar 1): involved in, NAS PMID:8180467

Genes annotated directly: involved in, IBA (5):
C4BPA CD8A CR1 CR1L CR2

Further genes annotated to more specific terms (15):
AIRE, CTSC, CTSH, EMP2, GATA3, HLA-A, MICA, PRF1, RFTN1, SNAP23, STX11, STXBP2, TRA, TRB, VAMP8
